GO Biological Process 2018
Organism: Saccharomyces cerevisiae
Source: YeastEnrichr
Each entry lists genes annotated to a Gene Ontology biological process.

SSK2, HOT1, MOT3, PBS2, NRG1 (cellular hyperosmotic response (GO:0071474))
CSR1, PDR17, DEP1, UPS1, UME6 (positive regulation of phosphatidylcholine biosynthetic process (GO:2001247))
ASI2, ASI3, ASI1, GTR1, GTR2, KOG1 (cellular response to amino acid stimulus (GO:0071230))
VAC14, CDC11, CDC12, DBF4, VAC7, RPP1A, RPP2B, RPP1B (positive regulation of kinase activity (GO:0033674))
YSA1, SHB17, NQM1, RKI1, TAL1, TKL2, TKL1, RPE1 (ribose phosphate metabolic process (GO:0019693))
PGC1, NTE1, SPO1, PLB3, GDE1, ATG15, PLB2, PLB1 (glycerophospholipid catabolic process (GO:0046475))
HOT1, NRG1, CRZ1, MSN1, MSN2, MSN4 (cellular hyperosmotic salinity response (GO:0071475))
HHO1, RAP1, YTA7, NFI1, ESC1, TBF1, ADR1 (negative regulation of gene silencing (GO:0060969))
SPO7, NTE1, PHO85, OPI1, NEM1, GIS1 (regulation of phospholipid biosynthetic process (GO:0071071))
PDC5, PDC6, PDC1, ARO10, THI3, ARO80 (aromatic amino acid family catabolic process (GO:0009074))
SCM3, STP22, SIZ1, ESS1, LAG2 (negative regulation of protein ubiquitination (GO:0031397))
HRI1, SRP54, SRP101, SRP102, SEC63, SBH2, SSH1 (cotranslational protein targeting to membrane (GO:0006613))
DIC1, YPR003C, BPT1, YHM2, OAC1, AGC1, YCF1, TNA1 (dicarboxylic acid transport (GO:0006835))
RAI1, DCP1, DCS1, CDC36, NOT5, MOT2, EDC3, DCP2 (nuclear-transcribed mRNA catabolic process, deadenylation-independent decay (GO:0031086))
VRP1, MYO5, PAN1, MYO3, LAS17, CRN1, ABP1 (positive regulation of Arp2/3 complex-mediated actin nucleation (GO:2000601))
MSS2, MBA1, BCS1, MDM38, COX18, OXA1, YLH47, PNT1 (protein insertion into mitochondrial membrane (GO:0051204))
MIP1, SUV3, IRC3, MSH1, RIM1, HMI1 (mitochondrial DNA metabolic process (GO:0032042))
ULS1, RTT109, CDC28, PSY2, PPH3 (regulation of double-strand break repair via nonhomologous end joining (GO:2001032))
BTS1, IDI1, ERG20, ERG12, ERG13, ERG8 (terpenoid biosynthetic process (GO:0016114))
CDC13, TGS1, CDC28, SBA1, RAD59, EST1 (regulation of DNA biosynthetic process (GO:2000278))
JLP1, SAH1, GCG1, ECM38, DUG1, DUG2, DUG3, CIT1 (sulfur compound catabolic process (GO:0044273))
GIC2, PFY1, BUD6, RHO4, LAS17, RHO3 (positive regulation of actin filament bundle assembly (GO:0032233))
CAB4, CAB3, SIS2, CAB2, CAB1, VHS3, PCD1, CAB5 (coenzyme A metabolic process (GO:0015936))
RRI1, RPN5, PCI8, CSN9, CSI1, RRI2 (protein deneddylation (GO:0000338))
KES1, GLC7, OSH3, ESS1, SAE2 (positive regulation of dephosphorylation (GO:0035306))
YDR109C, RBK1, RKI1, XKS1, RPE1 (pentose metabolic process (GO:0019321))
PET117, MIC27, VTA1, SLY1, VPS45, USA1, CDC7 (positive regulation of protein complex assembly (GO:0031334))
SPT10, HFI1, NGG1, TAF12, TAF9, SGF29, ELP4 (histone H3 acetylation (GO:0043966))
SPC98, VPS4, SPC97, YTA6, DYN1, SAP1, BUD6 (cytoplasmic microtubule organization (GO:0031122))
ATX2, YKE4, ZRT3, ZRT1, ZRT2 (zinc II ion transmembrane transport (GO:0071577))
CFT1, RNA14, PFS2, SEN2, PCF11, CLP1 (mRNA cleavage (GO:0006379))
RUB1, UFD2, TOM1, SKP1 (HUL5)
CDC10, CDC11, CDC12, SHS1, DYN2, SPR3, SPR28, CDC3 (cilium assembly (GO:0060271))
SHR5, PFA3, ERF2, SWF1, PFA5, PFA4 (peptidyl-L-cysteine S-palmitoylation (GO:0018230))
SIT1, GEX2, GEX1, ENB1, ARN2, ARN1 (siderophore transmembrane transport (GO:0044718))
CTK2, CTR9, RTF1, CCL1, CDC73, BUR2, PAF1, SSN8 (positive regulation of phosphorylation of RNA polymerase II C-terminal domain (GO:1901409))
GPH1, SGA1, GDB1, MRX18, EXG1, EXG2, SPR1 (glucan catabolic process (GO:0009251))
GAS1, GAS3, GAS2, GAS5, GAS4 (cell wall (1->3)-beta-D-glucan biosynthetic process (GO:0034411))
HEL1, ITT1, HRT1, HUL5, APC11 (protein ubiquitination involved in ubiquitin-dependent protein catabolic process (GO:0042787))
SNF2, NPR2, NPR3, IML1, SWI1, SNF12, MSN2, MSN4 (cellular response to amino acid starvation (GO:0034198))
